# Wiskott-Aldrich syndrome

Organism: Mus musculus
Source: Rat Genome Database disease ontology annotations
Evidence codes: IAGP association of genotype and phenotype; ISO sequence orthology

A syndrome that is characterized by abnormal immune system function and a reduced ability to form blood clots resulting from a decrease in the number and size of blood cell fragments involved in clotting (microthrombocytopenia).

Genes annotated directly (5):
- Was (Wiskott-Aldrich syndrome): IAGP from MouseDO; ISO from OMIM; ISO from ClinVar PMID:10073904; 2 more
- Wipf1 (WAS/WASL interacting protein family, member 1): ISO from CTD
- Wrn (Werner syndrome RecQ like helicase): ISO from ClinVar PMID:10069711
- Washc4 (WASH complex subunit 4): IAGP from MouseDO
- Foxp3 (forkhead box P3): IAGP from MouseDO

Identifier: DOID:9169
Synonyms: Aldrich syndrome; eczema-thrombocytopenia-immunodeficiency syndrome; eczema-thrombocytopenia-immunodeficiency syndromes; IMD2; immunodeficiency 2; WAS
Parent terms: is a X-linked recessive disease; is a hemorrhagic disease; is a lymphopenia; is a Inherited Blood Coagulation Disease
Child terms with annotated genes: Wiskott-Aldrich Syndrome 2 (1)
